GOBP_REGULATION_OF_SIGNAL_TRANSDUCTION_BY_P53_CLASS_MEDIATOR
Homo sapiens, MSigDB 2026.2.Hs, GO biological process

regulation of signal transduction by p53 class mediator

Exact source: GO:1901796

Members (112):
- AARS1 (alanyl-tRNA synthetase 1)
- AKT1 (AKT serine/threonine kinase 1)
- ANKRD1 (ankyrin repeat domain 1)
- ARMC10 (armadillo repeat containing 10)
- ATAD5 (ATPase family AAA domain containing 5)
- ATM (ATM serine/threonine kinase)
- ATR (ATR checkpoint kinase)
- AURKA (aurora kinase A)
- AURKB (aurora kinase B)
- BCL2 (BCL2 apoptosis regulator)
- BCL2L12 (BCL2 like 12)
- BOP1 (BOP1 ribosomal biogenesis factor)
- CD44 (CD44 molecule (IN blood group))
- CD74 (CD74 molecule)
- CDK5RAP3 (CDK5 regulatory subunit associated protein 3)
- CDKN2A (cyclin dependent kinase inhibitor 2A)
- CHD5 (chromodomain helicase DNA binding protein 5)
- CHEK1 (checkpoint kinase 1)
- CHEK2 (checkpoint kinase 2)
- COPS3 (COP9 signalosome subunit 3)
- CSNK2A1 (casein kinase 2 alpha 1)
- DDX5 (DEAD-box helicase 5)
- DVL2 (dishevelled segment polarity protein 2)
- DYRK1A (dual specificity tyrosine phosphorylation regulated kinase 1A)
- DYRK2 (dual specificity tyrosine phosphorylation regulated kinase 2)
- DYRK3 (dual specificity tyrosine phosphorylation regulated kinase 3)
- EEF1E1 (eukaryotic translation elongation factor 1 epsilon 1)
- EIF5A (eukaryotic translation initiation factor 5A)
- EP300 (EP300 lysine acetyltransferase)
- FAM193A (family with sequence similarity 193 member A)
- HAPSTR1 (HUWE1 associated protein modifying stress responses)
- HEXIM1 (HEXIM P-TEFb complex subunit 1)
- HIC1 (HIC ZBTB transcriptional repressor 1)
- HIPK2 (homeodomain interacting protein kinase 2)
- ING2 (inhibitor of growth family member 2)
- ING4 (inhibitor of growth family member 4)
- KAT5 (lysine acetyltransferase 5)
- KAT6A (lysine acetyltransferase 6A)
- KDM1A (lysine demethylase 1A)
- KMT5A (lysine methyltransferase 5A)
- LINC01134 (long independently transcribed non-coding RNA 1134)
- MAP2K6 (mitogen-activated protein kinase kinase 6)
- MAPKAPK5 (MAPK activated protein kinase 5)
- MARCHF7 (membrane associated ring-CH-type finger 7)
- MDM2 (MDM2 proto-oncogene)
- MDM4 (MDM4 regulator of p53)
- MIF (macrophage migration inhibitory factor)
- MIR186 (microRNA 186)
- MIR21 (microRNA 21)
- MLF1 (myeloid leukemia factor 1)
- MLXIPL (MLX interacting protein like)
- MORN3 (MORN repeat containing 3)
- MSX1 (msh homeobox 1)
- MTOR (mechanistic target of rapamycin kinase)
- MUC1 (mucin 1, cell surface associated)
- MYC (MYC proto-oncogene, bHLH transcription factor)
- NOP2 (NOP2 nucleolar protein)
- NOP53 (NOP53 ribosome biogenesis factor)
- NUAK1 (NUAK family kinase 1)
- PAK1IP1 (PAK1 interacting protein 1)
- PDCD5 (programmed cell death 5)
- PIP4P1 (phosphatidylinositol-4,5-bisphosphate 4-phosphatase 1)
- PLA2R1 (phospholipase A2 receptor 1)
- PLK3 (polo like kinase 3)
- PMAIP1 (phorbol-12-myristate-13-acetate-induced protein 1)
- PML (PML nuclear body scaffold)
- PPEF1 (protein phosphatase with EF-hand domain 1)
- PPP1R15A (protein phosphatase 1 regulatory subunit 15A)
- PRKN (parkin RBR E3 ubiquitin protein ligase)
- PRMT5 (protein arginine methyltransferase 5)
- PSMD10 (proteasome 26S subunit, non-ATPase 10)
- PTTG1IP (PTTG1 interacting protein)
- PYHIN1 (pyrin and HIN domain family member 1)
- RAD54B (RAD54 homolog B)
- RFFL (ring finger and FYVE like domain containing E3 ubiquitin protein ligase)
- RNF34 (ring finger protein 34)
- RPF2 (ribosome production factor 2 homolog)
- RPL11 (ribosomal protein L11)
- RPL23 (ribosomal protein L23)
- RPL26 (ribosomal protein L26)
- RPL37 (ribosomal protein L37)
- RPL5 (ribosomal protein L5)
- RPS15 (ribosomal protein S15)
- RPS20 (ribosomal protein S20)
- RPS7 (ribosomal protein S7)
- RRS1 (regulator of ribosome synthesis 1)
- SETD9 (SET domain containing 9)
- SGK1 (serum/glucocorticoid regulated kinase 1)
- SIRT1 (sirtuin 1)
- SMARCA4 (SWI/SNF related BAF chromatin remodeling complex subunit ATPase 4)
- SMYD2 (SET and MYND domain containing 2)
- SNAI1 (snail family transcriptional repressor 1)
- SNAI2 (snail family transcriptional repressor 2)
- SOX4 (SRY-box transcription factor 4)
- SPRED1 (sprouty related EVH1 domain containing 1)
- SPRED2 (sprouty related EVH1 domain containing 2)
- STK11 (serine/threonine kinase 11)
- TAF1 (TATA-box binding protein associated factor 1)
- TAF3 (TATA-box binding protein associated factor 3)
- TAF9 (TATA-box binding protein associated factor 9)
- TAF9B (TATA-box binding protein associated factor 9b)
- TP53BP1 (tumor protein p53 binding protein 1)
- TP53RK (TP53 regulating kinase)
- TRIAP1 (TP53 regulated inhibitor of apoptosis 1)
- TWIST1 (twist family bHLH transcription factor 1)
- UBB (ubiquitin B)
- URB2 (URB2 ribosome biogenesis homolog)
- USP2 (ubiquitin specific peptidase 2)
- USP7 (ubiquitin specific peptidase 7)
- YJU2 (YJU2 splicing factor homolog)
- ZNF385A (zinc finger protein 385A)
- ZNHIT1 (zinc finger HIT-type containing 1)
